Compound: tetracycline
Species: Homo sapiens
Database: DSigDB
Evidence: approved drug, ChEMBL activity

Targets (10):
- PTPN7 (protein tyrosine phosphatase non-receptor type 7): IC50 8330.0 nM
- CYP2C9 (cytochrome P450 family 2 subfamily C member 9)
- CYP2C19 (cytochrome P450 family 2 subfamily C member 19)
- HSP90AB1 (heat shock protein 90 alpha family class B member 1): IC50 22447.4 nM
- F2RL1 (F2R like trypsin receptor 1)
- HSP90AA1 (heat shock protein 90 alpha family class A member 1): IC50 22447.4 nM
- CYP3A4 (cytochrome P450 family 3 subfamily A member 4)
- CYP1A2 (cytochrome P450 family 1 subfamily A member 2)
- SOD1 (superoxide dismutase 1)
- CYP2D6 (cytochrome P450 family 2 subfamily D member 6 (gene/pseudogene))
